CBX1 (chromobox 1) (part 2 of 4)
Homo sapiens, TFLink, small- and large-scale evidence

Targets, continued:
TTPAL, RASIP1, ATL3, ATAD3A, FAM162A, TFB2M, SMIM13, PSPC1, TFG, PPP6R1, DDRGK1, SFXN4, SMAP1, SNX25, B3GALNT2, FURIN, RHOJ, ZSCAN26, DIS3, ASNS, KLHDC4, EN2, ZCWPW2, TTLL4, SAXO2,
PDZRN3, PDE4C, CA8, ILDR1, UBB, BRIP1, ARHGAP27, WDR38, TAFA4, LIME1, TMEM45A, TMPRSS11E, HNRNPLL, CCT6A, MIEF2, PIGB, TMEM132A, NFE2L3, ELP4, SLC29A3, ZFP69B, METTL25, EXTL1, GOSR2, TSPOAP1,
TMC8, DORIP1, MEIS2, XKR6, CEP63, VAC14, NPAT, ZC3H11A, WASF2, MAP2K4, DNMBP, CCDC18, ACTR5, INPP4A, ANKIB1, AHCYL2, PLPP6, GDF15, PCDHGC3, MRPL35, TEX38, OTULIN, RAB3C, FOSL2, GIT1,
ZNF451, PTK6, ARL6, HDAC6, DPP9, TANC1, PLEKHH3, UBE4A, ABLIM2, KCNB1, YKT6, OPTN, VEGFC, ZNF585B, EFCAB7, POLR1A, PLEKHA1, CNPY3, ANKRD16, ABCA3, AGTPBP1, AURKC, RHBDD2, WDR82, EXOC3,
ZNF584, TCF4, TMUB1, PLCH1, RFX3, DUSP9, LIAS, CNST, CD2AP, PPIB, MPHOSPH6, CYP24A1, SLC45A4, PRSS23, IGBP1, XXYLT1, DUSP11, MMS19, HPDL, SOX9, TARBP1, URB2, GRIPAP1, CCDC163, CDV3,
SLC38A7, SNAPC4, RBM12B, HELZ2, TMCO1, BORCS8, TSPYL6, FKBP2, DARS2, ZNF214, PAOX, PRKAG1, RAPGEF6, PLPPR3, SUN5, FOXRED1, SART1, C8B, AJM1, ZNF718, FAR1, WDR45B, PLPP5, CARD10, HSPA8,
HMGN2, RTN4RL2, IL17D, POLR3H, CBX6, ATOSB, RCOR1, METAP1, PYCR1, SEPHS1, ATP9A, TOMM20L, CHST12, CIMIP5, SUDS3, WASF3, NOP14, ZNF480, SLC71A1, AGTRAP, CBL, NTRK1, HFE, CYBA, PMS2,
ZHX3, CCDC71, COA8, RASL11B, XRCC3, MGME1, TTC31, FAM120AOS, REST, PARP12, ARHGAP45, NUCKS1, SLC25A46, ATG4A, BTBD10, PPP1R14B, MTCP1, MAP7D1, CHTOP, ARL15, COX5A, METTL25B, LLGL2, POU4F1, TAF6L,
DAB2, NAGPA, ABHD16A, BORCS6, SH3TC1, C9orf78, PKN1, TCN2, COP1, MRPL54, TMEM185A, TAF1A, NXNL2, AMACR, SIGLEC6, DHX57, ZNF398, DOLPP1, ELF1, PTRH2, B4GALT7, RPL32, WDR93, THAP5, TTC16,
RHBG, SAPCD2, NPFF, PEPD, AP1G1, PLA2G4F, CLASP2, TROAP, ELOVL2, EPB41, LASP1, FLYWCH2, CENPH, PDCD7, RIC1, H1-5, TIMM50, NPIPB2, CETN2, ATG10, CCNG2, NPHP4, H2BC17, GDI2, NMT2,
CCDC78, RPL29, RNF187, PCGF6, TMEM259, RC3H1, DEDD2, SPAG1, GABRE, SOAT1, MRPS14, UBAC2, INTS6L, PRIM2, PKIB, TRIOBP, SNTG1, SLC67A1, RTKN2, DNAJC1, MMACHC, CEBPB, TSEN15, ARHGEF11, CDIPT,
CLCF1, MFSD11, AZI2, APBA3, NFIB, TMEM258, EXOSC3, CDK8, MESP1, CDKAL1, CEP126, STARD7, CCDC59, FMO4, ZKSCAN4, TMEM256, DBP, STARD4, LATS2, PPP6C, IGFBP7, ZNF25, TRIM58, FAM131C, FBXO11,
TNFRSF8, SLC7A2, OSBPL3, NCAPD3, KDM5C, ZGLP1, MPHOSPH8, LRBA, ABCB6, FOXF1, CLTB, CPD, GH2, DNAJB4, ESRP1, SLC30A1, KATNAL1, CDHR5, HEMK1, MAP2K5, BHLHE40, GRAMD1A, RPS11, SLC1A4, PPOX,
FBXO34, SSBP4, GFER, OXSM, STOML2, CKAP5, RHBDD3, ELP1, SELENOT, UBR4, NRXN2, HSPBP1, PIP4K2C, LARS1, HSDL2, PLSCR3, FANCM, MRPS28, PSD4, PDAP1, CYTH4, FAM32A, YBX1, THOC2, MEGF9,
ADGRF2P, N4BP2L2, TEP1, SLC24A1, STAG1, PALM2AKAP2, CLYBL, XPNPEP1, TUBD1, IRAK1, CITED4, PPP2R5A, GFPT2, CAMK2B, DOK4, ATG4D, NUCLEOLIN, MATR3, DICER1, PPIL2, AZIN2, LRRC74B, CENPE, EIF3F, PRKCQ,
TK2, PGAP3, VPS52, TGDS, CASZ1, ACIN1, CHMP5, TIMCC, ACOT11, EPG5, MRPL18, AXL, TIMM10, DCAF11, ARC, UBIAD1, WFS1, SLC35A3, FASTK, PDF, RRAD, CENPQ, ESR2, SIN3A, PPP1R14A,
GDPD1, SRSF8, SCRT1, EIF4EBP2, LRRC28, KIAA0513, IQCH, ARAP3, RC3H2, ZNF181, AP1S2, MAP2K7, ADH5, GATAD1, C6orf136, RCOR3, SMOX, DCBLD2, GALM, ZNHIT6, DET1, RNASEL, KLHL5, PPDPF, YWHAZ,
TOR1A, KATNBL1, TASP1, CDC42SE1, TMEM143, LIMK1, SNAPC1, RUNX1T1, MAPK8IP2, LAPTM4B, TNFAIP1, ZNF83, TEPSIN, HLA-DMA, DNAI4, VANGL1, ZNF680, BIN1, LRCH3, CAMTA1, PRSS8, HPD, PPARD, PNN, MPV17,
S100A9, FASTKD5, LSM11, FBXW2, EXD3, SLC46A2, FRMD8, ACO1, ANKRD35, NUDCD2, PPM1E, KHDC1, E2F7, CAMSAP1, BCL7C, MAGED1, CCDC125, RPL17, TRIM4, GPHRB, PCID2, CRACR2B, RCN1, ALG10, HAUS4,
ZNF619, SERPINA7, MCMDC2, F2RL3, ARHGAP17, NCAM2, CENPL, TMEM278, LDLRAD4, IQCK, GLE1, SLC51B, SMIM10L2A, MC5R, SGSM3, PCNX3, PEA15, SHLD3, APLF, PTPN12, FHIP1A, CMSS1, RAB18, C3orf52, HMGN4,
PIERCE1, PHGDH, GRB10, ANKS1A, NOL11, H2AZ1, DYNLT2, GOLT1B, TFAM, PPP1R12B, ZNF7, JMJD4, EYA2, RPL24, NAA20, RTL5, FOXM1, CDK17, ADHFE1, ZNF182, ADORA1, AP4B1, MCCC1, SOCS6, RHOF,
PLAA, DLX2, PLAAT2, SON, HTATSF1, VPS25, NEMP1, SHISA7, NKTR, BCAT1, TMX2, DLL1, SERPINH1, ZFP36L2, SRD5A1, VIPR1, AJUBA, SOS2, SPTSSB, ADGRD1, SYN1, SYTL1, NAXD, TMEM52, PRMT1,
DAO, FRA10AC1, MRPS2, SLC19A2, HARS2, TMEM167B, RTCA, DDAH2, ALOX5, FUBP1, B4GALT5, MYO5C, FABP5, BAP1, SELENOH, INAFM1, ZNF274, TIMM10B, SLC12A7, MRI1, MGAT1, TAFAZZIN, PCBD2, CRIP2, DOCK8,
BCL3, PRAF2, SUMO2, POP5, NGRN, RNF6, PITHD1, TMEM220, ZNF558, ZNF217, GPR107, ZNF682, PAIP2B, CEP290, VPS72, RIPK2, ECT2, OTUB2, GNAI2, CLDND1, PCK1, LEPROTL1, ARMCX3, GYG1, ZNHIT1,
EPN3, ZNF256, SCAMP4, TRIM33, CENPB, C17orf113, SLC16A2, TENT2, LBR, FMC1, KANK1, H2BC15, RPS27, SLC66A1, PIP5K1B, CDK20, NDUFB5, GTPBP1, BATF3, EML2, SENP5, ODC1, MIA3, THUMPD2, CCDC142,
CREB3L4, NARS1, RBM6, GP9, BLTP3B, TTC4, SLC9A6, SELENOI, ZNF331, RIOK1, ABCD1, DEPDC1B, ABITRAM, ATN1, CEP70, PIK3IP1, CTXND2, GIGYF2, GALNT11, VPS13B, MXD1, ZNF438, CRIM1, SEC23A, ITGAE,
EDC3, CHD7, PCP4, KCTD13, PPP2R3C, NUP50, APLP2, PDIA4, IARS1, ZNF79, CWF19L1, VENTX, EVL, DHRS2, PRR14, RAB3IP, MAGEH1, CDS1, BRAP, BPNT2, PNP, OSMR, LPAR2, COL27A1, FYRD1,
PSMB9, OXLD1, SLC39A8, RBM34, HCN1, EPHA2, ZBTB45, NEXN, TEX9, CYP27A1, SLC25A30, AATF, SLC6A17, PIK3R3, MIER2, H1-3, RASGRP4, RNF10, MRS2, SRGAP3, MISP3, ARMH3, SLC22A5, SF3B3, EPS15L1,
WIZ, RAB5A, NSMAF, MRPS18B, BLCAP, PARD3, SPC25, STC1, PARP11, RNF14, FAF2, GRPEL1, CASP9, ABHD17C, C5orf47, DRC4, REEP4, KRTAP10-11, ACACA, ANKRD9, EXOG, PDIA3, ZC3H15, LRCH1, LAMA3,
SPATA6, ZNF570, LPGAT1, SLMAP, SLC34A1, ZNF865, PRELP, SKP2, MRPL55, DDIT4, ZNF830, ZC3H10, RBM47, C14orf39, DNAAF10, PSMD11, BORA, PPP2R5B, METTL18, SLC18B1, RGS16, MAN1C1, DYNC1LI2, TPD52L2, MLLT1,
ASTN2, TFR2, SSR1, TSG101, LIMK2, ZNF775, OGFOD3, CA14, ABCF2, TNNI3K, SUB1, METTL3, KDM5D, ZBTB49, TNFSF13, SMC1B, ZNF677, ATAD3B, PLG, ROCK1, IKBKG, QTGAL, ADAMTS9, SPDL1, DHX16,
MAD2L1BP, PDE8A, BPIFB2, IFITM3, KCTD18, HSPB1, CYP51A1, LAMTOR5, TRIQK, VWC2L, QPRT, CDC34, CD22, CCNB2, NAA38, HAVCR2, CHP1, GGA2, ZNF410, CHM, ELP5, STXBP2, PPRC1, GTF2A1, POM121L2,
DVL3, SPAG16, WDR91, ADCK2, MCM8, GGH, MORC4, CT45A1, RBM41, SNTB2, FLNB, EAF2, ADAMTS14, TRIM46, ARHGAP40, H6PD, ALDH2, MYL12B, ANKRD31, FZD4, ACCS, UBAP1, MYL5, COG1, TAF6,
PCBP1, ARF1, ALX4, GOLGB1, SLC25A20, RIT1, IDE, TMEM221, HAX1, SLC35E3, ZC3H12A, MTIF2, ID2, NELFB, DDX46, RAPGEF5, CMBL, SCRN1, HOXB5, FAM117A, ZNF236, CAPN9, FBXW8, ATP2B4, MYOF,
CORO1B, MBOAT1, TUBG2, YEATS2, RRP9, PHF1, ZBTB9, NOC2L, GTF2B, FBXL18, MORF4L2, VPS36, HAUS6, PKMYT1, POLR1F, RIMS2, PCSK7, SMYD4, EDEM3, F2R, SNX17, CACNG4, TRIP10, NECTIN1, SEC22C,
SURF4, KLF13, TPM1, SMC3, EP400P1, ITGB1BP1, MBOAT4, ERCC6L2, GNA14, USF1, RTKN, SLC2A8, SPINDOC, DOP1A, ISOC1, PPP1R10, TMEM230, RAB40C, MPPE1, RNF220, METTL26, CEP162, SLC4A11, CNOT7, LRRC24,
PRPF38B, MAFF, PRR15, CLK1, COA1, DYNC1H1, HMGXB4, ATP2C1, MYSM1, RNF32, TBC1D19, PNMA1, SUV39H2, EPB41L5, MCPH1, MOCOS, ACD, LRRC36, IL40, NOB1, SCCPDH, SRBD1, KYAT3, OASL, PCDHA13,
EOGT, OVOL1, POFUT1, JAG2, PTGES2, FAM135A, FBXL12, CCDC102A, JAK2, DNAAF9, ZNF710, RPS21, FTL, ZNF746, ACER2, GTF3C1, HMGCR, KRTAP10-5, ANAPC15, HAVCR1, SYNJ2BP-COX16, ZDHHC13, PDIK1L, RIMOC1, GANAB,
POLRMT, HOXC5, DMAP1, ADORA2B, CARD14, RPL35, HERC6, TSR2, CRAT, GAR1, RSL1D1, MFHAS1, SSNA1, PRSS48, ZNF30, COMMD8, IGF2, KIF11, ZW10, FCHSD1, TDRD12, ZNF860, SUPT7L, ZBTB35, QTMAN,
RBM19, SEC61A2, TSEN34, CCDC90B, BIN2, CHRM1, AP5Z1, SRC, ADRB1, UNC13D, TLE1, PDE11A, PRSS50, NDUFB3, ICA1L, TMC6, WBP11, FYN, PPAT, KIAA2013, STRADB, CCDC85A, CCNJ, NOTUM, PRKCB,
G2E3, SYNCRIP, STKLD1, ACTA2, TRIM7, NANOS1, ZNF85, PDXK, MEMO1, SAP30, TSPAN13, EEF2KMT, MS4A7, STK11IP, MAFK, SMCHD1, SVIL, SUCLG1, FOXJ2, ZNF284, AURKA, GPR35, MOSPD2, NISCH, PIAS1,
INTS8, ZNF581, ATP11C, COPS3, IDUA, SLC14A2, IFI30, C1orf52, LYRM1, LRRC8A, ARPC1B, CNPY4, RORC, NKAPL, PPM1H, ZNF257, FLAD1, C11orf24, SIPA1, C19orf38, KCNC4, SIAH2, SMG1, ZNF544, PCYT1A,
APOA1, TMEM161A, CSAD, BCAR1, LMNB2, MDP1, RPRM, LAGE3, RNF20, VPS26C, NIPSNAP1, HERPUD2, NSG2, EIPR1, KDM7A, RGS2, MRPS5, TALDO1, TTLL11, EIF2AK1, LANCL1, SLC12A1, SCAMP5, AXIN2, IDH3B,
PDE9A, RPS3, NTRK3, ZFPL1, HORMAD1, PRDM9, C3orf80, PPP1R37, KYAT1, NEGR1, ACOT4, SRSF10, OOEP, KCNV1, SLC36A4, SPART, FBXO5, SNX10, FGF18, MARF1, ABTB1, GPR37L1, PRMT3, LRRC75A, ANKRD50,
PRKAB2, ABHD3, PCMTD2, CRTC3, NELFCD, GADD45GIP1, YDJC, ADAM9, PDLIM7, IKZF5, OGDH, ENDOG, TMEM134, OPA3, EIF4G3, AMBRA1, RARRES1, TRMT6, ARF3, NOA1, SF3B1, ABHD14A, MMADHC, IFT172, RAB33B,
H2AC6, CLPP, LTBP4, SMAD7, PTGR1, KMT2D, PSMD3, MRPS22, MIF, RHOT1, NDUFAF7, ASCC2, POC1A, IL19, ZNF436, LTV1, BKGD, LARP1, BCKDK, TBCEL, HIBCH, PCDHB9, HACD3, SNX30, MPC1,
LNX1, BIRC3, CAMP, CRYBA4, SH3RF1, SLC39A2, PHF14, OCRL, MCTP1, SRXN1, YTHDF3, BCL7A, TMEM217, TSC22D4, DCBLD1, NHLRC4, EGLN2, TMEM179, CEP250, SYT17, MPZL2, PTPRF, ERG28, FGD2, FANCE,
CDYL2, IL15, RPRD1B, TARS2, BICD2, ZNF420, IFIT1, SLC48A1, TTC1, ZNF514, LILRB3, TTLL6, UBE2M, GNPDA1, DAP, SUMF2, RTL8C, AGPAT5, ABCA2, KPNA2, SPAG5, ZFP14, IPO8, GART, ETFRF1,
SHFL, ZFR2, TLK2, GLI2, RAC3, TICAM1, YAE1, CPNE8, LAPTM4A, ZNF511-PRAP1, OSCAR, RHOV, OBI1, CHCHD4, ERICH1, ETNK1, PSMA5, PABPN1, RFESD, ALDH3B1, NSL1, SLITRK5, RSRP1, CFAP20, GFY,
DNMT3B, LRRC25, SAXO6, THOC3, NAPB, RNF207, SPSB2, MTX3, RFNG, GRPR, SLC52A2, CAD, JAK1, MSMP, LRAT, SBNO2, CDCA4, STUB1, KIAA1191, VPS37B, PTCD3, FBXO45, PLD1, OAS3, TNFRSF1B,
NFIL3, RBM7, TMEM248, ASB8, ATP1A3, DGKH, SOS1, GLG1, ADAMTS10, CCDC169, PSME2, WDR3, RNF138, ARFGEF1, SACM1L, FANCL, TXNRD2, ERLEC1, TSC1, GAPDH, ZNF518B, PROSER2, C11orf71, MRPS34, CLK2,
TDG, IL17RA, MARCHF8, KCNK13, CARMIL2, DBF4B, PARM1, NUDT7, DNAJC5B, IER2, TNFRSF13C, PQBP1, CEP131, TRADD, SGSM1, RPGR, PIGZ, ETFA, RCHY1, NKAIN2, ZGPAT, KAT6A, KRT7, MTAP, H3C15,
AMIGO2, SAR1A, AQP7, ADIPOR2, SYNE4, STK38, CHCHD6, AREL1, EEFSEC, INIP, UBE3B, CPSF1, CEP120, B4GALT1, TNFRSF10B, LMNB1, ATG13, C19orf81, AHCY, ZNF213, DNAH2, CPOX, ODR4, TOP3B, NASP,
IL27RA, FSIP1, TWNK, C8orf44, COG4, ADAM10, STMP1, TEDC1, ZNF333, TYSND1, UBQLN4, GATB, HSD17B11, PTTG1, NSUN4, HNRNPD, ZNF717, QKI, PMM2, CR2, NOP10, TRAV8-3, USP42, CFAP97D1, ANKRD54,
MRPS16, EIF5B, RAG1, ADAMTS17, CALM2, EAPP, THEM4, LCORL, LDHD, GMCL1, RAB20, RPL36AL, FAH, IRF9, LRRC8C, GPRC5A, RSBN1, CHMP6, RFX1, CIZ1, MRGBP, C1RL, EHD4, AFG3L2, POLR1G,
KLHL22, DYRK1A, SCO1, RFC1, RPL34, PERCC1, BICDL1, DCP1B, TTC28, RPL39, MRPS35, RALB, AVPR1A, ALKBH5, MIDN, UBE2T, C19orf53, MAP9, PFN4, CARD19, AKAP8L, RTTN, PRPF18, POFUT3, GRB2,
DDX3X, GAS1, CCDC126, MT2A, WDR36, SCMH1, CENPU, PLCG2, KISS1R, SLC7A11, ASTL, HASPIN, BLOC1S1, COCH, SP1, C6orf52, YIPF5, FGFR3, FBN3, SCG2, GSPT1, VMP1, AIRIM, ZNF23, ANKUB1,
HCFC1, CPAP, NDST1, HPN, COA6, ETHE1, TNFRSF6B, SYNGAP1, CSRNP2, NEK11, RNF217, CFAP92, ERBIN, DCAF13, MED23, PELI1, ATP9B, CABP1, WASHC5, YWHAH, PDP2, ERBB4, ERH, RNF222, ZNF844,
CNTROB, LNPEP, MATN3, FAM117B, GALNT4, GLI3, PLAAT5, ZNF221, CCZ1B, ASGR1, GSTO2, JOSD2, ZNF16, PROS1, GATA3, SYNPR, OTUD7B, DNTTIP2, SPRYD4, GRAMD4, TMEM200B, CAPZB, BBS5, DOK5, MRPS24,
BCS1L, ZNF316, PPIA, EEF1AKMT4, NKIRAS2, MAX, POLE4, WAPL, TBC1D10B, COG7, CFAP53, TP53I11, MSRB2, HJV, NLN, PRMT2IP, AKIP1, FZD1, SH3D19, NR1H3, ARHGEF2, IGSF9, LRP2BP, C2CD2L, HMGB2,
TNFRSF10A, TMEM266, PARP2, MEX3D, GCFC2, RANBP3, CSRP2, ANKZF1, FUT5, LIN54, SF3B4, MAZ, CUL5, PPAN, NUP107, SECISBP2, TCAF1, C1orf35, ATF1, OGT, ANKRD63, TM9SF4, SMIM26, PROX1, STX5,
TERF1, MFGE8, SLC25A1, ADGRE3, KIRREL3, EFCAB13, FBXO38, CYTH1, HEXB, IGF2R, GSC2, LMF2, LRRIQ3, LRATD2, C1QTNF9, ZNF211, RTN4RL1, PRPF31, RAD9A, ZFYVE21, CD99L2, NEMP2, WDFY2, ANKRD17, NCAPG,
CELF3, TMEM120B, DHX34, CDAN1, ARHGEF1, RECQL, PDZD8, ERMAP, FCHSD2, NSUN7, ANTXRL, DOK1, TMEM203, GLT8D1, THOC6, TTYH3, STX11, CXCL2, CMPK1, MTMR14, TSEN2, EIF5A2, GPR148, ATP6V0E1, MYBBP1A,
NXPE3, TMEM182, POC1B, ATF6, COL4A3, OR2AT4, ZNF594, ZNF286A, DUSP12, RPL22L1, MPDU1, NME6, CACNB1, VAMP4, DYNLT3, CPNE1, BLOC1S2, THRB, PKN3, TRUB1, FKBP10, SNRPG, GDF5, FGF8, MUC5B,
FYCO1, EMSY, RAB4B, TBC1D9B, AKAP1, ANPEP, EPHB3, TMEM161B, SPP1, NOCT, FAM47E, KLHL17, BTG1, ITGB2, RSPO4, TRAF4, METTL23, ARMC6, ACOX1, ADM, ARHGDIA, EMC6, NEU1, CRISPLD2, DCAF16,
CNBP, SLC16A5, FAM193B, OSGIN2, IQCB1, ORAI3, TBL1X, ABCC3, FBXO31, HSPB6, M6PR, ENPP1, PGM1, TP53RK, SHPK, CEP170B, GPD2, SALL4, MRPS9, RFC5, ZMYND19, RPL21, PAFAH1B2, ABHD2, CKM,
CXADR, ARSJ, SAFB2, GRM8, SLC33A2, MAGT1, ZNF280D, ZNF75A, AGAP3, PLEKHM3, ZNF138, ACOT1, ZNF207, MB, CAGE1, H2BC26, TOR1B, ABHD17A, CCNDBP1, IKBIP, C2orf92, NME2, SAC3D1, SCFD2, ZNF319,
CRBN, SRPRA, ZNF785, FUT8, NAGK, LRCH4, MAST3, CSNK1G1, ZNF598, RBM18, RNASET2, RNF121, SPINT2, CHI3L2, WDR83OS, EREG, TSSK6, R3HCC1, HSBP1, KIF3C, ATXN7, FHL1, ZYX, TRIP13, DLG4,
ATP7A, TBC1D2, THOC5, GOLPH3, GARRE1, ZNF74, PLAG1, PLXND1, CT45A10, AKNA, BMP1, ZNF582, ACVR2A, CHD1L, GLRA1, SGSH, CCDC87, LRRC56, IER5, ALG13, GALK2, SVIP, ZFP36, DUSP5, DAPK3,
CHFR, SOX6, RLF, CCNH, SBNO1, SMCO4, UBA6, LMBRD1, NAPA, AKAP9, PLOD1, ZNF264, HNRNPU, CNOT9, ZNF266, NSDHL, PNPT1, RNF43, SCML2, PSMB8, TMEM255A, CCR5, PEX26, MTCH1, ACOX3,
COL22A1, ICAM5, HSPBAP1, CHRNA4, PPP2R5C, VMA21, UBE2W, PKN2, LRP6, KALRN, PLEKHA6, GNPTAB, POU2F1, ENO3, DNAJC21, ANKRD49, FBXO43, TOPORS, SIRT3, CLPB, PDCD1, DGLUCY, KIF1B, MNX1, ITGAL,
TSEN54, ACO2, ORMDL1, MORF4L1, SAMTOR, TTC33, P2RX4, MAP3K6, CHAMP1, SLC39A4, SORL1, ACAA1, EXOC3L1, CDK12, ACTR3, NARS2, YIPF3, GLDN, NOPCHAP1, HNRNPUL2-BSCL2, SEC22A, APBB2, LDB3, RAET1G, ZNF33B,
DDX1, RPL11, HNRNPH3, MTX1, ZC3H13, PDLIM2, RANGAP1, OGFR, TMEM198, DCDC2B, ACP1, UBR5, RPL36, MSMO1, CCM2, ST3GAL2, SNAP23, FLII, NDE1, UBP1, AIMP2, SDR39U1, NUDT18, GNPNAT1, CCL27,
MORN1, SANBR, FOXL1, POLR2K, ZMYM6, BNIP3L, KLHDC9, SREK1IP1, CCNI, PDRG1, TRIM68, RPN1, TFCP2L1, ACYP2, ZNF529, TRIM44, PAXBP1, ZNF786, RMND1, H2BC13, BZW2, DRGX, SUSD3, NSD2, PELP1,
ZNF44, GOSR1, POGLUT1, ZNF792, TFAP2A, ALKBH1, GPN3, UBASH3B, CCND2, ANXA2R, C9orf85, GYS1, LPIN3, VRTN, ELMOD3, RBBP4, ZFX, C3orf38, IMP4, MORC3, MYD88, RUFY1, NUDT16L1, SNIP1, PHB1,
TMEM187, DIP2B, MBD5, MCMBP, ARK2N, ARPC5, GTF2E1, ZMYM4, KLHL27, KDM4D, LMO4, DRC8, LCMT2, RBM22, RUNX1, CACNA1S, SLC8A3, UPF2, PTGER4, SLC25A35, TRAV17, ECH1, LARP1B, ZNF714, ZDHHC12,
RAB3B, WDFY3, MPZL1, DBF4, TRGV1, PLOD3, E2F1, CNOT6L, IWS1, CTNNA1, TSLIG1, LIMD1, SLC25A14, CLDN12, CTCFL, C8G, CRYBB1, FAM120A, BACE2, CALHM2, HES4, THPO, INO80, HEXD, LSM1,
FH, KCTD19, DDX5, TGFA, GEMIN5, C16orf86, PASD1, EIF2A, AZIN1, ZHX1, NANP, GTF2E2, OMA1, TBC1D15, ARHGEF37, SUPT6H, LRIG2, SLFN13, NDUFA2, FAT4, SCN5A, KCNK6, AP2M1, TAP2, CBR4,
MRPS33, LRP5L, TRAPPC12, HAUS8, FCHO2, PLEKHO2, SFXN5, MOGAT3, TMEM8B, TMEM208, NOXA1, INPP5B, PDE7A, CHST10, FIG4, CDKN3, KDELR2, PPM1L, SMDT1, FAM234A, GHITM, TTLL13, SCGB1A1, DLC1, HSD17B8,
DAGLA, ARPC5L, CNKSR3, LTO1, TIGD3, POLG, GXYLT2, MAP3K11, DYNLT2B, PSMD7, LIPA, UBE3C, NUP214, TRIM41, KCTD7, ZBTB8A, HSP90B1, QDPR, SLC35E4, FRAS1, OTUD7A, EIF4A3, NADSYN1, EIF2B4, CSPG4,
ABL1, TEAD1, ANKRD40, MCAT, TLE5, SHCBP1L, METTL16, MRFAP1, ZNF141, DPF3, TOP3A, DENND6B, ZNF627, BET1L, GTF2A2, ERGIC2, INTS6, TUBB2A, HBG2, CFAP69, TNS4, MDK, ZNF516, MED21, AP3M2,
RPL27, HIPK1, POLD4, ZNF425, PIF1, CA11, ARHGAP21, POLR1H, UBE2L5, OSM, WDR87, SLC35D2, VMAC, TMA16, MESD, ZNF556, MON1A, EVA1C, COL9A3, PSRC1, ARHGEF17, ZFP64, BRMS1, DYNC2H1, TLR5,
MSL2, CES3, SRPRB, CADM2, TRDV3, PROKR1, ELOB, C1orf116, RBAK, ZNF700, TRIP11, RBM12, USP21, AMPD1, AP3S1, PRR19, ALKBH2, RBM5, HTR1A, CCDC88A, CASP6, MYO10, GDPD3, ANKRD28, SOWAHC,
CCDC159, LIMS1, ADAT2, LRRFIP1, ASXL3, CD99, KANK3, LMNA, SLC25A25, RAB5B, NCOR2, IL17REL, CHAT, GPHN, SNRNP25, TRMT11, SRSF6, FAM174A, CHD1, SLC6A14, KLHDC7A, RUBCN, AURKAIP1, IKZF4, ESRP2,
PTPN7, CLIP1, DNAJB11, BCAS2, CRYBG1, MYL12A, SEMA3C, ZNF580, KBTBD3, PLEKHF2, WDR27, NDRG1, OLFML3, SLC25A39, FOXO1, ZNF561, DTNA, CCDC57, CCDC91, ATCAY, ZNF462, BAIAP2, G6PD, FAM91A1, HAGHL,
UTP3, HPX, KLHL40, PXYLP1, ZNF649, SPACA5, RALGAPA2, MBTD1, TTYH2, NBAS, ZNF3, RGS9, BTBD2, FXYD4, SLC30A9, PPP1R21, HES7, ATP6V1E1, FER, ZNF526, DEPP1, FLCN, UPF1, GPR137C, FRMD4B,
DNMT3A, SDHAF1, DNAI7, MLC1, OAT, EHD3, ZNF114, QPCT, HYKK, ERMN, DNM1, PDIA5, TBL1XR1, ACTR2, ZSCAN31, RLIG1, CCNB1, SMG9, ZKSCAN5, SPHK2, PPP1R13L, GAREM2, PLOD2, FOSL1, CENPC,
LZTR1, CST3, BTAF1, MRPS30, S100P, TMEM14C, RNASEK-C17orf49, GARIN5A, PTGS1, PFKFB1, C2CD4C, ZNF622, POGLUT2, ZNF248, MCF2L2, INTS13, PSMB7, RFC2, ZDHHC9, TOE1, SDHC, CHMP4A, FEM1A, RAD1, HMGA1,
ZNF557, RBM33, COBLL1, ZNF91, DONSON, CRLF1, IFT70A, RAB3GAP2, GPR149, CEACAM21, SERHL2, MORN2, KBTBD8, TNNC2, APC, IFFO2, SCO2, YPEL1, COX5B, BSND, ZBTB5, MYO6, THSD8, RNF7, CALB1,
PBDC1, NR1D1, PHF2, PRPF40A, RAB12, ALAS1, NRAS, MGAT4A, C19orf33, CHCHD10, RBM38, NCOA6, CWC27, HIVEP1, FOLR3, ARL2, WDR53, FBXL7, AGL, GUCY1B1, CCNT2, FNIP2, TBX2, HACE1, ZNF706,
VAV2, IGSF3, GLOD4, FAM43A, PLK4, VTA1, SUPT3H, C1orf53, KBTBD4, ENY2, BATF2, ACADSB, ACOT6, MELK, PIP4K2A, TMEM60, RNF126, NICOL1, ELN, ACOT9, SPACDR, ZNF665, PALM, ANAPC16, RNF39,
RNMT, ADCY7, LRRCC1, ALOXE3, TRDMT1, CYREN, EN1, TATDN3, RELL2, LEMD3, RNF223, RABEP1, ERP29, SCN4A, ACAP2, OSER1, RABAC1, ALG3, POMT2, MAP4, PABIR2, PMM1, REDIC1, SNX19, CTNNB1,
RPP40, DHTKD1, NAGS, UPF3B, SLC25A19, THEM6, ZNF282, SLC16A13, RPUSD3, CYB5R1, SPATC1L, ADARB1, TMX1, STAG2, TMEM255B, RILPL1, MACROH2A2, PLD2, MISP, TAF13, SAMD12, NIPSNAP3B, GIPC1, AHSG, FOXK2,
CABLES2, BCL2L13, IFT38, TTC13, NIPA1, ARMCX1, MMS22L, PDE5A, DIO1, STK25, TMIE, ZNF550, USP49, ULBP1, PTPN3, PMPCB, DEXI, LAS1L, SUGT1, STRN3, TOR3A, KIF4A, UBA52, PHF19, PUM2,
FANCD2, KIF1C, ZNF343, UBALD2, TWF1, CS, ASPHD1, RRAGB, USP40, TTC21B, HDAC8, CNIH4, ATP6V1H, DHX32, FBXO44, HSCB, ZNF669, TMTC4, UBXN10, USP31, DPH7, HMBS, CNOT2, TRPV3, HMG20B,
USP45, TMEM101, CHID1, TTLL9, MLH3, MARCHF10, ATP6V1G2-DDX39B, SERINC5, H2AX, ANKHD1-EIF4EBP3, KRT18, SPIRE1, MRTFB, ZFP1, TMEM69, KCND1, GPR176, TXNDC11, MPC2, TBC1D10C, ZNF841, MICAL2, RIPK4, MYO1F, ZNF791,
EZH1, FNIP1, AMFR, HOGA1, SPRYD7, WDR62, UCK1, UTP11, STAR, SEMA5A, CNN1, OSBPL10, DACH2, USPL1, L2HGDH, HMMR, KLHDC2, ADAMTSL5, ZBTB7B, BTF3, RIOK2, SSH3, HTR6, ZNF850, TRA2B,
PFKM, PARP10, SBK3, ATP5IF1, DPH1, IFNAR1, APIP, ERFL, PDGFA, OGDHL, DRG1, WASHC4, ZNF37A, RHOU, ZIC2, OS9, TP53INP1, LUC7L2, SLC37A3, GATD1, HOXC13, EIF2S3, ZNF534, SWT1, AR,
DDX55, RYR3, ZNF350, PRR13, RER1, LY6E, ZBTB46, TMEM123, PHB2, UXS1, KLHL41, CERS5, PTGER1, MEIG1, RTL6, RRM2B, HOXA5, DELE1, GBA2, RANBP17, CCDC194, CHAF1A, YAF2, CCDC66, FOXO4,
PDHA1, STK40, CNTFR, APBA1, TRAPPC6A, TMED10, SHROOM1, JUP, DHDH, SORT1, PHOSPHO1, METAP1D, MAB21L2, SGK1, ZNF346, CEBPD, ABCA5, CIROZ, SAMM50, FBXL6, NUDC, SYT3, NHLRC1, PTPN1, PTPRK,
SYTL2, PIP5K1A, TOM1L1, TMOD2, EFR3A, CCDC150, CYP4F3, UBL4A, LYAR, GABRQ, LY6D, RIMS3, HGFAC, ZNF324B, RAD21L1, ALDH3A2, BRF1, GRAMD2A, ETAA1, KLF4, RXRB, GID4, NDUFC1, ARIH1, TAPT1,
EIF4A2, CEMP1, ETS2, C2CD5, SAMD4A, SPPL3, SPINK9, CPPED1, ETFBKMT, MOB3C, XPOT, ANKRD45, INSIG1, EFTUD2, AK7, ZBTB26, ZDHHC21, TUBB4B, RPF2, IFT140, EMID1, NFKBID, RBBP6, TRIAP1, XCR1,
LIMA1, RAB3IL1, RHOB, HMGCL, DNASE2, AMMECR1L, NMNAT1, KAT14, SIRAL1, CLIC6, RPS13, H2BC12, ZBTB14, FUS, NUDT3, VPS54, COXFA4L2, KCTD6, GUCD1, PCGF5, WHR1, FAF1, STK3, ESS2, DENND1A,
CCSAP, LYRM4, AKT1S1, BRWD1, SRSF7, AP3M1, BUD13, FHIP2A, IVNS1ABP, NR1D2, INO80B, CALU, EIF5, SSC5D, FBXW5, OOSP4A, VEZT, TGIF1, CENPI, JTB, EPCAM, CLSTN1, PAICS, MRPS23, AKR1B1,
ZIC1, TNFRSF14, SIN3B, TOX4, ZNFX1, TBCB, ZNF239, SHTN1, FKBPL, OPHN1, ATP5PD, PLXNA3, ERAL1, TMC7, STXBP5L, THUMPD3, WNK1, ZFAND3, EVPL, COA7, CDC7, FAM111A, PGAP2, ZNF609, DENND2C,
KLHDC8B, CPA6, CCDC137, GABBR2, HMCES, ITGAV, AMN, SEH1L, SUPV3L1, SLC49A4, SPACA9, MAGEB2, PEX11A, TMCC3, HNRNPUL1, TNNC1, SMIM29, POLR3D, GFUS, CD2BP2, TRAM1, IGHMBP2, NDUFAF5, CRYBG3, PRIMPOL,
TM2D2, CDC37L1, FKBP3, ZBTB3, PWWP2A, RAB11FIP1, RRM1, TMEM218, SLC38A10, SMIM5, IMPDH2, UBE2G2, PLA2R1, NAGA, GBF1, TUBB3, ADCY5, ERFE, COQ5, ADK, ECE1, UBQLN2, GOLT1A, HGH1, SMG8,
IMPA2, HNRNPH2, ALDH7A1, HAUS2, BRINP2, TMEM33, IGFL4, ERCC1, IGLL1, ZNF654, HAPSTR1, PAPSS1, GPR20, DYRK2, GSTZ1, PCYT2, NEUROG3, RAP2C, CDK2AP2, NDUFS4, OCEL1, ZC3H4, DDX4, HDAC5, USP14,
PENK, C4orf50, MRPL12, MUS81, GCAT, ZNF43, NIBAN2, TMED4, CCND1, NECAP2, USP4, RBM27, ENAH, PTEN, RXRA, GIN1, WFDC3, HGSNAT, TTC39C, OAZ3, SMPD4, PTPDC1, GXYLT1, ZNF112, SYNJ2,
ZBTB10, MTG1, ENPP4, H2AZ2, MED18, MAP2K2, INTS7, ATG4B, PDP1, LRRC9, SKIDA1, KHSRP, SEC14L5, CFAP95, AMPH, UBR1, PRDX1, CFAP99, CDC25C, PPM1K, PRKN, MITD1, B3GNT3, NUAK2, C15orf40,
PRPF6, CARHSP1, GLDC, MRPL3, TESMIN, SLC9A1, ZMAT5, TSFM, TRAV18, NOSIP, CAMTA2, MYG1, CLCN3, FAM114A2, AP3B1, ZNF460, KCNA7, PPCDC, ZNF433, NFKBIL1, PSMC5, ZNF510, PYURF, VAPA, G3BP2,
PFKL, RBM3, ROMO1, MMP24OS, SLC39A6, CLDN23, TNS2, TGFB3, DIABLO, DNAAF11, NWD1, IFT27, KIF18A, MAST1, CUTA, AAGAB, KAT6B, SESN2, C11orf52, LDOC1, SCIN, NXF1, SNX8, NUP54, TMEM223,
EML1, EPPK1, RYK, SLC38A12, HSF4, KLC2, PSMD14, KLHL36, CHKB-CPT1B, ORC6, TIMM9, ZNF175, TECR, STAU2, VPS13C, PSENEN, CATSPER1, SYPL2, YOD1, RUVBL2, GP6, RGS12, RPL36A-HNRNPH2, PRKAR1B, CLDN11,
PLD6, SLFN12, NR0B2, PIM3, CDC25B, RPS3A, POLB, DNAL1, PLSCR2, SCAMP2, RPL8, STMN1, SLC35A2, RAMP1, RPL13, UNC119B, ELF4, TRABD2A, RPP38, ANGPTL4, DENND3, ZMPSTE24, DYNLRB1, MED27, NEDD4,
RGPD8, DNAJC30, NUP37, ZNF304, MAPK13, C2orf68, DPM2, PDCD6IP, SNRPB2, C3orf85, CTBP1, PRICKLE2, RAB25, PGLS, NRG2, SYCN, SOX13, DNAJC16, FAM194C, ARFGAP1, RAB37, SLC39A3, RBPMS, POLE2, SMG5,
SLC2A5, PARN, CRIPAK, SLC17A9, SACK1E, ROCK2, HS6ST2, PARS2, SRARP, KIF19, CHSY1, SF3B6, MTF2, KCNS3, THUMPD1, FEZF2, OXR1, TCEANC, SLC5A3, PHF5A, BPGM, DFFB, RNF122, VWA7, GNB1,
CLCN2, KSR2, MMRN2, POLH, YBEY, NAGLU, HRCT1, LRP8, CPEB4, PIP5KL1, RFFL, CTSA, ZNF880, ALCAM, ZNF772, GPX4, ERMP1, DPH6, TRMT10C, RBMX, LDLR, R3HDM1, FAAH2, SPTB, ZNHIT3,
SPATA4, DNAJB5, MRPS25, MED28, SREBF2, CHMP4C, EFNA1, DHRS13, UBFD1, ORAI1, FZD2, UCHL3, ARL14EP, UBC, BPHL, IRX2-DT, SCPEP1, DUS4L, TACC3, FNBP1, C1orf21, IQGAP3, TAS2R14, SPTLC2, PRPF40B
